Disease: Overfolding of the superior helices
Species: Homo sapiens
Database: DisGeNET, all sources
UMLS: C1865304
Class: Finding

Score 0.1 to 0.3 (10):
FGF14 FGFR2 GNAI3 PLCB4 SALL1 CDK13 AGTPBP1 IRF2BPL NSD1 EBF3
